# Perilipins (PLIN)

Organism: Homo sapiens
Source: HGNC gene groups

Perilipin, also known as lipid droplet-associated protein or PLIN, is a protein that, in humans, is encoded by the PLIN gene. The perilipins are a family of proteins that associate with the surface of lipid droplets. Phosphorylation of perilipin is essential for the mobilization of fats in adipose tissue.

Members (5):
PLIN1, PLIN2, PLIN3, PLIN4, PLIN5

Identifier: HGNC group 678
